Gene set: MP_INDUCED_HYPERACTIVITY
Species: Mus musculus
Database: MSigDB 2026.2.Mm, Mammalian Phenotype Ontology
Description: increased physical activity following stimulation such as handling, touching or noise
Exact source: MP:0008911

Members (38):
Adgrl3 Alkal2 Cacna2d2 Cars2 Ccdc7a Cers6 Cplx2 Ddc Disc1 Dlgap2 Drd4 Eif4h Fabp7 Fscn1 Ggt1 Gria1 Gria4 Hfe Htr6 Ifit2 Ifnar1 Kcnj6 Lmo4 Map6 Mrpl3
Nlgn2 Oca2 Oprm1 Pomc Ppp1r1b Prrt2 Rtl4 Shank3 Slc6a1 Srgap3 Srr Taar1 Tph2
